Organism: Homo sapiens
Source: ChEA3 tissue library, fibroblast
Content: genes co-expressed with the factor in samples of this tissue

Co-expressed genes (300):
TRIM28, SPINDOC, MTA1, CARM1, NACC1, PTBP1, LPCAT1, ZBTB12, LLGL1, ILF3, DGKZ, SMARCD1, KHSRP, PRRC2A, CAD, PBX2, SCRIB, RCOR2, RNF44, EPHB4, NBEAL2, ERBB2, INTS1, FBXL19, CBX2,
RCC2, PRR12, PELP1, TEAD2, HIRA, DCAF15, CCAR2, TTLL12, TRAF7, PLCB3, DBN1, FSCN1, PLCG1, NELFB, NHSL3, NOTCH1, CSNK1G2, HNRNPL, PTPRF, TBC1D16, VARS1, HCFC1, MEX3A, BAG6, ARHGAP45,
HNRNPUL1, SMO, RABL6, SMARCA4, SF3A2, TENT5B, CAPN15, POLD1, SYNGAP1, FBRSL1, NECTIN1, CPSF1, GRIK5, RAVER1, MID1IP1, SYMPK, ATXN2L, VANGL2, GRAMD1A, N4BP3, VRTN, CLDN6, GATAD2A, YBX2, KCNQ2,
TELO2, CARMIL2, PALM3, GCN1, EEF2, UBTF, REXO1, HNRNPA0, KIF26A, U2AF2, SRRT, COL26A1, ALPL, STRN4, B4GALNT4, DENND1C, AXIN1, CHERP, RBM38, PHC1, ZSCAN10, FASN, FGFR1, ZIC2, MYCN,
COL9A3, LARGE2, GANAB, PDZD4, GPC4, AP1M2, KHDRBS1, ITM2C, BTBD2, RAC3, SREBF2, BCR, SPTBN2, NMRK2, CELSR3, LSR, TTYH3, SALL2, ATXN7L3, MARCKSL1, SRRM2, DAG1, KDM1A, TMEFF1, HNRNPM,
ZMYM3, HMGA1, SPINT1, DHCR24, ARHGAP4, SF1, ACIN1, NECTIN2, PRKCSH, AIF1L, ERF, POLRMT, PRSS8, SF3A1, ARAP3, MAML1, ZIC3, KMT2B, SCAF1, LRFN4, WNK2, KCNK5, SNRPA, GLDC, ANO9,
BCL9, MLEC, SNRNP200, PODXL, PLXNB1, TMEM125, AFDN, IGLON5, CLUH, DHX37, PRSS50, SLC29A1, SEPHS1, SLC45A3, ANO8, CROCC, PHRF1, SCAP, JPT2, GRK2, CBLC, PSMD3, IGSF9B, NEURL4, ZNF598,
SSRP1, SLC6A8, VAV2, SYT6, ARHGEF16, KDF1, TMEM94, SEMA4C, BAHD1, PCDH1, SENP3, PRR36, CCDC88C, RPS6KA1, CBX1, RHOT2, MED22, SMG5, SAMD1, CAMKV, CNMD, MOGS, CDC42BPG, HNRNPAB, PLPPR3,
SLC25A29, PRMT1, LIN28A, CNOT3, UPF1, ARVCF, COL18A1, TRAF4, CBS, UGT3A2, F11R, LRRN1, CGN, EIF4G1, WDR6, LRIG1, PNMA3, RECQL4, PATZ1, ATP11A, OBSL1, B4GALNT3, PRSS45P, GPRIN2, SND1,
TNFRSF8, ANP32A, TAF1C, FBN3, GLYR1, TUBB2B, CACNA2D2, CDH24, PRKCG, KLF16, PABPC1, ZMIZ2, KNDC1, CEP170B, RIMS4, DDX54, MAL2, QSOX2, CACNA1H, ERCC2, CD24, SLC39A1, NLGN2, ADRA2B, MARK2,
MED24, CASC3, MYBBP1A, GALNT17, MAP7, JPH1, MCM5, CAMSAP3, CPSF7, AKAP1, ATAD3A, RBM15B, TJP3, MDC1, DOT1L, SYT3, NKAIN1, HDGF, ZNF687, ACTN3, MED25, UBA1, FGFR4, GAL3ST3, LAMA5,
IGF2BP1, CDH1, HSD11B2, PPP1R26, PPP6R1, CHAF1A, ITPK1, SSBP3, YBX1, CLSTN1, TKT, EXTL3, ENTREP2, AGRN, SBK1, FGFR2, HYOU1, LARP1, COBL, CYP2S1, SLC16A1, NCK2, PARP1, USF2, NALF2

Transcription factor: TCF3 (transcription factor 3)
